# negative regulation of cardiocyte differentiation

Organism: Gallus gallus
Source: Gene Ontology annotations
Aspect: biological process
Evidence codes: IEA electronic annotation

Any process that stops, prevents or reduces the frequency, rate or extent of cardiocyte differentiation.

Genes annotated directly (1):
- EGFR (epidermal growth factor receptor): involved in, IEA

Further genes annotated to more specific terms (6):
BMP2, DLL1, FRS2, FZD7, PRICKLE1, SOX6

Identifier: GO:1905208
Synonyms: down regulation of cardiac cell differentiation; down regulation of cardiocyte differentiation; down regulation of heart cell differentiation; down-regulation of cardiac cell differentiation; down-regulation of cardiocyte differentiation; down-regulation of heart cell differentiation
Parent terms: is a negative regulation of cell differentiation; is a negative regulation of multicellular organismal process; is a regulation of cardiocyte differentiation
Regulates: negatively regulates cardiocyte differentiation
Child terms with annotated genes: negative regulation of cardioblast differentiation (1); negative regulation of cardiac muscle cell differentiation (5)
